Gene list: gastrointestinal carcinoma
Species: Homo sapiens
Database: Harmonizome dataset HPO Gene-Disease Associations
Description: A gastrointestinal system cancer that has_material_basis_in epithelial cells. (Human Disease Ontology, DOID_0050922)
Link: http://compbio.charite.de/hpoweb/showterm?id=HP:0002672
Set type: phenotype
Association: gene-phenotype associations by mapping disease genes to disease phenotypes
Measurement: association by data aggregation

Genes (28):
AKT1 APC AXIN2 BAX BMPR1A BUB1B CTNNB1 DCC EP300 EPCAM FGFR3 FLCN MCC MLH1 MLH3 MSH2 MSH6 NRAS PDGFRL PIK3CA PMS2 PTPN12 PTPRJ RAD54B SMAD4
STK11 TGFBR2 TP53
